Transcription factor: RHOXF2B (Rhox homeobox family member 2B)
Species: Homo sapiens
Database: ChEA3 tissue library, ovary
Content: genes co-expressed with the factor in samples of this tissue

Co-expressed genes (300):
TOMM20L, RP11-102M11.1, CCDC30, OR4A14P, MPHOSPH8, AC006328.1, AC012005.2, CTAGE11P, RPL31P7, AC138517.6, TERF1P1, CTA-415G2.2, THAP12P2, HIGD1C, RP11-42O15.2, RPL5P18, ZNF736P8Y, RP11-310H4.6, MTND1P34, AL121657.4, RP3-415N12.1, HNRNPA1P11, FAM133CP, HNRNPA1P73, MTND2P40,
RP11-5A11.2, OR7E117P, NPM1P28, RP11-2G17.1, AC005776.1, RP11-204E4.4, RP11-18B3.3, RP11-332O19.2, COX6CP8, SETP11, BNIP3P29, RP13-93L13.1, FARSBP1, BTBD10P2, AC023128.2, MTCO3P17, RP11-317B7.2, RP11-107K17.2, RPL21P32, ETF1P1, HORMAD1, AC092106.1, RAB41, ZFP30, RPL12P14,
SETP22, PPATP1, RHOXF2, CDCA3, HNRNPA1P36, RPL21P129, GPX1P2, POLR3C, AGGF1P3, RPL31P58, SEL1L2, IL6STP1, AC126544.4, AC139103.1, KRABD2, RP11-365D23.4, LSMEM1, RP11-257I8.1, IMMP1LP1, MTA3, HNRNPKP3, RP11-481A20.10, CTD-2083E4.5, B3GAT2, RP11-1217F2.9,
AC124914.3, ETV3L, RP6-24A23.6, CBX3P5, RP11-359H18.2, HSPA8P11, HNRNPCP8, RP11-365O16.5, RP11-484D2.3, HNRNPA1P37, RP11-302F12.2, RPS3AP46, RP11-382H24.2, IL33R, TLK1P1, AC105402.2, CPLANE1, ERMN, RP3-405J10.5, HNRNPA1P13, RP11-193I22.2, RP11-1074O12.1, ZNF849P, RPL12P4, CNOT6LP1,
TAS2R19, ANKRD62P1, RP11-22B10.3, IKZF3, AC007326.9, GMEB1, AC009963.6, CYP3A7-CYP3A51P, KIF5B, MTND4P13, RPS10P3, HNRNPA1P12, RP11-252O18.3, RP11-478B9.3, SCG3, DUTP2, RP11-744D14.1, SLC25A52, SEPTIN14P12, GSX2, AP000866.1, FSD2, DCAF13P3, UBTFL9, RPL17P26,
SETP3, ZNF507, CCDC13, MED6, RPL21P127, KRTAP4-1, DORIP1, HNRNPDP1, LRRC37B, SLC9A7, NTSR2, SETP20, RP11-927P21.5, CTAGE16P, OPRD1, OR7E33P, RPL17P20, RP11-9D8.1, HSPA8P18, CDK20, NDE1, NF1P12, RMI1, CSNK2A3, PARP15,
VSX2, RP11-713H12.2, SETP21, USP9YP21, RP11-474L11.5, RP11-47I22.4, RPS13P2, RP11-616M17.1, PFN1P2, RPS3AP39, RPL5P17, AC004019.10, TAS2R63P, CUL4AP1, RNF144A, SHISA9, HNRNPA1P43, CALM2P4, RP11-531F16.3, RAB39A, HNRNPA1P52, RP11-39C10.1, CTC-463N11.1, TYW3, AC110615.1,
SLC16A6P1, LGI2, RP11-557F20.2, SETP14, MTND4LP5, UBE2V1P2, PCDHGA12, RP11-58A17.2, LHFPL5, AC079248.1, PDCL3P4, RP11-206F17.2, NDUFB9P2, RP11-729L2.2, LDHBP2, FZD4, E2F6P4, SETP5, DYNLT2, ANGEL2, DFFBP1, RPS4XP1, RP11-673D15.8, RP11-56B16.2, ZNF285,
KRT8P22, RP4-714D9.4, GPR171, U91328.2, KRT8P9, SETSIP, BAZ2B, NPM1P48, ZNF44, HSP90B3P, PLEKHA4, NOTCH2NLA, SPP2, RPL12P15, RP5-1132H15.3, RP11-446E9.1, KIAA1143, EIF2S2P2, RP11-673D15.9, RPS4XP13, CTD-2542C24.14, RPL12P17, KDM3A, HNRNPA3P8, RP11-561N12.2,
THAP12P3, HMGB3P15, HOXD10, PSMD10P1, KCNK2, UBE2Q2P6, HAUS6P1, MRPS14, RP5-928E24.4, ZNF85, NEXN, NKAPP1, PIGB, RPL7P14, AC091493.1, ZCCHC9, AC008280.1, ARF1P2, ZNF37A, OCLM, FAM186A, JADE2, RPL12P33, RP11-724O16.1, VN1R81P,
CASP8AP2, RPL9P25, C9orf152, RP1-190J20.2, ADAP1, MTND6P4, PNMA5, HSPA14, RP11-382N13.1, DNAJB7, OTUD3, HSPA8P9, RP11-536C10.3, TSNAX-DISC1, HNRNPA1P15, USP46, EEF1A1P31, ZNF699, RAB13, ANKRD12, RP11-430L17.1, GRAMD4P3, RPS15AP10, N4BP2, TTC1,
RPS4XP17, DUXAP7, ICE2, CCDC144BP, LRR1, THRAP3P1, RP11-1217F2.22, CYP4F12, PLAA, PIK3CG, FBXL2, COA1, NADK2, TBC1D12, TAS2R15P, SRD5A1, IKZF2, RP11-114G11.3, MTCO1P2, RP11-490K7.1, NPM1P24, CEP44, HAS2, GRAMD4P7, DRC11
